Organism: Homo sapiens
Source: miEAA, miRPathDB GO Biological process mature

microRNAs (3):
hsa-miR-29a-3p, hsa-miR-29b-3p, hsa-miR-204-5p

microRNA set: fibrinolysis
